GO term: regulation of cilium assembly
Species: Caenorhabditis elegans
Database: Gene Ontology annotations
Description: Any process that modulates the frequency, rate or extent of cilium assembly.
Identifier: GO:1902017
Synonyms: regulation of ciliogenesis
Parent terms: is a regulation of plasma membrane bounded cell projection assembly; is a regulation of organelle assembly
Regulates: regulates cilium assembly
Child terms with annotated genes: positive regulation of cilium assembly (6); negative regulation of cilium assembly (2); regulation of non-motile cilium assembly (4)
Aspect: biological process
Evidence codes: IMP mutant phenotype

Genes annotated directly (3):
- cdkl-1 (Cyclin-dependent kinase-like 1;cyclin-dependent kinase): involved in, IMP PMID:29420175
- mapk-15 (Mitogen-activated protein kinase 15): involved in, IMP PMID:29021280
- rab-28 (Ras-related protein Rab-28): involved in, IMP PMID:27930654

Further genes annotated to more specific terms (8):
- dyf-5 (Serine/threonine-protein kinase dyf-5)
- F26F2.7 (Protein TAPT1 homolog)
- grdn-1 (Girdin homolog)
- lin-44 (Abnormal cell lineage protein 44)
- nubp-1 (Cytosolic Fe-S cluster assembly factor NUBP1 homolog)
- osm-3 (Osmotic avoidance abnormal protein 3)
- ttx-1 (Homeobox protein ttx-1)
- unc-116 (Kinesin heavy chain)
